# positive regulation of protein metabolic process (GO:0051247)

Organism: Rattus norvegicus
Source: miEAA, GO Annotations indirect mature

microRNAs (6):
rno-miR-195-5p, rno-miR-146a-5p, rno-miR-143-3p, rno-miR-146b-5p, rno-miR-350, rno-miR-135a-5p
